Organism: Homo sapiens
Source: LncTarD

Positively regulated targets (3):
- AKT1 (AKT serine/threonine kinase 1): Lung cancer, cell metastasis(+);cell proliferation(+);colony formation(+);cell viability(+); PMID 31452780
- MTOR (mechanistic target of rapamycin kinase): Lung cancer, cell metastasis(+);cell proliferation(+);colony formation(+);cell viability(+); PMID 31452780
- PIK3CA (phosphatidylinositol-4,5-bisphosphate 3-kinase catalytic subunit alpha): Lung cancer, cell metastasis(+);cell proliferation(+);colony formation(+);cell viability(+); PMID 31452780

Regulator (lncRNA or gene): OECC
